TTTY14 (Homo sapiens): relations recorded in curated interaction databases

TTTY14 interacts with HNRNPL (BioGRID) [PMID 28611215].